sensitive to 1-NA-PP1
Schizosaccharomyces pombe, PomBase single-locus phenotype annotations

A phenotype observed in the vegetative growth phase of the life cycle in which cells show increased sensitivity to 1-NA-PP1. Cells stop growing (and may die) at a concentration of 1-NA-PP1 that allows wild type cells to grow.

Identifier: FYPO:0000789
Synonyms: hypersensitive to 1-NA-PP1; sensitive to 1-NA-PP1 during vegetative growth; sensitive to 1-tert-butyl-3-naphthalen-1-yl-1H-pyrazolo[3,4-d]pyrimidin-4-amine; sensitive to 4-amino-1-tert-butyl-3-(1'-naphthyl)pyrazolo[3,4-d]pyrimidine
Parent terms: is a increased sensitivity to chemical during vegetative growth

Genes whose perturbation gives this phenotype (1):
- orb6 (serine/threonine protein kinase Orb6): orb6-as2 (amino_acid_mutation, microscopy) PMID:19646873
